Relations of Homo sapiens SERPINC1 in curated interaction databases, through Pathway Commons

SERPINC1 interacts with BTD (IntAct/BioGRID) [PMID 26186194, 28514442, 33961781]; C1QBP (IntAct) [PMID 8900153]; C3 (BioGRID) [PMID 24981860]; CFTR (IntAct/BioGRID) [PMID 26618866]; CUL2 (BioGRID) [PMID 34324733]; DDX31 (IntAct/BioGRID) [PMID 28514442, 33961781]; F2 (BIND/IntAct/HPRD) [PMID 3800906, 15311268, 15311269]; F9 (IntAct/DIP) [PMID 20080729]; FAM20C (IntAct) [PMID 22582013]; FANCD2 (BioGRID) [PMID 31180492]; FCGRT (IntAct/BioGRID) [PMID 28514442, 33961781]; GNG8 (BioGRID) [PMID 33961781]; HNF1A (BIND) [PMID 14988562]; HNF4A (BIND) [PMID 14988562]; HR (IntAct/BioGRID) [PMID 24981860]; HRG (BioGRID) [PMID 24981860]; HSP90AA1 (BioGRID) [PMID 31273033]; HSPA5 (BioGRID) [PMID 33961781]; HSPBAP1 (IntAct/BioGRID) [PMID 24981860]; HYOU1 (BioGRID) [PMID 33961781]; ING4 (IntAct/BioGRID) [PMID 24981860]; ISCA2 (BioGRID) [PMID 26186194]; KLK1 (BioGRID) [PMID 3643793]; KLK2 (HPRD) [PMID 9428387]; KLK6 (HPRD) [PMID 12878203].
SERPINC1 interacts with NOMO1 (BioGRID) [PMID 33961781]; NUPR1 (BioGRID) [PMID 32780723]; OS9 (IntAct/BioGRID) [PMID 26186194, 28514442, 33961781]; PFAS (BioGRID) [PMID 26344197]; PLCG1 (IntAct) [PMID 17474147]; PLG (HPRD) [PMID 10974350]; PMCH (BioGRID) [PMID 33961781]; PPP2R2B (BioGRID) [PMID 33961781]; PRKN (BioGRID) [PMID 35509820]; RBX1 (BioGRID) [PMID 34324733]; RYBP (IntAct) [PMID 34316702]; SDC2 (HPRD) [PMID 1315572]; SERPING1 (BioGRID) [PMID 24981860]; SOX2 (BioGRID) [PMID 34732716]; SUCLG1 (IntAct/BioGRID) [PMID 26186194, 28514442, 33961781]; TBL1XR1 (BioGRID) [PMID 24981860]; TEX15 (IntAct/BioGRID) [PMID 26186194, 28514442, 33961781]; TUBB1 (IntAct/BioGRID) [PMID 26186194, 28514442, 33961781]; TUBB8 (BioGRID) [PMID 26186194, 33961781]; UBE2U (BioGRID) [PMID 33961781]; USP2 (BioGRID) [PMID 34324733]; USP48 (BioGRID) [PMID 36607699]; ZNG1A (IntAct/BioGRID) [PMID 28514442]; ZRANB1 (BioGRID) [PMID 35944360].